Gene list: positive regulation of protein phosphorylation
Species: Homo sapiens
Database: Harmonizome dataset GO Biological Process Annotations 2023
Description: Any process that activates or increases the frequency, rate or extent of addition of phosphate groups to amino acids within a protein. (Gene Ontology, GO_0001934)
Link: http://amigo.geneontology.org/amigo/term/GO_0001934
Set type: biological process
Association: gene-biological process associations from curated gene annotations
Measurement: association by literature curation

Genes (378):
S1PR2, CSPG4, IRGM, CD80, LIMK2, CX3CR1, GDF11, CREBL2, BMP10, IL1B, TAOK2, MOB2, MMD2, FLT4, BRAF, PECAM1, VTN, FPR2, CSNK2B, LRRK2, VEGFC, INHA, SDCBP, FBH1, IL6,
CSF1, IGF2, FGF1, ADAM17, NPTN, KNDC1, INS, FLOT1, INHBE, IL15, CLEC6A, RAP2C, FGF22, TNIK, BMPR1A, CENPE, CAV1, MUSK, LEFTY1, RIPK1, GHR, TENM1, MT3, PGF, FGF16,
MAD2L2, FGF18, ADCYAP1, SOX9, MRE11, INHBA, ANGPT1, CD44, BMP3, IQGAP1, RALB, RAC1, RALBP1, INHBC, CAMKK2, NGF, PIK3R3, BMP2, BMP6, GPER1, RAD50, WNK3, UBE2K, CD40, FGF21,
F2, MAP3K5, FGF17, HDAC3, PTPRC, MAVS, PDCD10, ODAM, MOB3A, MMD, GDF10, FGF3, LRP8, XRCC6, CCL19, PRNP, FGF19, ALS2, AURKB, CAMKK1, LEP, PROM2, PAK1, CNOT12, CALM2,
MRNIP, BMP5, SFRP2, TNFRSF14, AKTIP, FGF6, THPO, RASGRP1, RB1CC1, NKX3-1, SH2D1A, IL6R, PPIA, BANK1, CACUL1, TEK, CD4, EGFR, AVP, NEK10, GDF1, TESK1, ERBB4, CDK2AP1, MOB3C,
PINK1, CSF3, SLCO3A1, CNOT9, RARRES2, DDR2, FNIP1, MAP2K3, FGF7, OPRD1, APLNR, CRKL, FLCN, ABL1, RPTOR, NTRK1, ITGB3, AKT1, CAPRIN2, FGF20, DDRGK1, PRKD1, IGF1, INCENP, TXN,
CSF1R, PDGFC, TNXB, DOCK7, TFRC, IL11, FGF8, DAXX, CDKN1A, NBN, BMP15, BIRC5, TRAF4, EGF, LCP2, PRKD2, GDF9, SIRT1, LIMCH1, AXIN1, FAXDC2, EFNA5, OSM, NTRK3, ROCK2,
ARAF, PDGFD, THBS4, HFE, AGT, CDCA8, AGAP2, PTPRJ, TNF, GH1, DGKQ, FGF4, CRIPTO, BMP8B, MAPK3, IL5, TRIM6, LIF, CD81, PFN2, EREG, SPHK1, IL34, NODAL, CEMIP,
RSPO1, CAB39, LACRT, CX3CL1, BDNF, TWSG1, HAX1, BRAT1, ERBB2, SPDYA, CHI3L1, ILK, TGFB2, AMH, TP53, CARTPT, PTK2, BMPR2, CARD14, PLAUR, TCL1A, CALM1, INSR, CLIP3, KDR,
PTK2B, PPARG, TOM1L1, HCLS1, PELI2, SNCA, TNK2, RIPK2, FAM20A, RAMP3, PDGFB, FGF10, NELL1, CLDN19, FGF2, CLDN3, NIBAN1, RAP2A, RACK1, NTRK2, FMR1, ACVRL1, STOX1, CCND3, TAB2,
MSTN, CCNA2, PAK2, FXR2, CCR7, RAPGEF2, DVL2, GDF6, TGFBR2, BMP4, MMP9, BCAR3, GAS6, MOB1B, WNT3A, GPNMB, C3, RAF1, ARHGEF2, PRKAG2, VEGFD, RASSF2, LEPR, RAP1A, ATG14,
SMAD4, MOB1A, DAB2, HSP90AB1, GDF15, CHRNA7, MAPRE3, WDFY2, PRKAG1, MAPK1, LATS1, TCL1B, AKT2, XRCC5, EIF4G1, SEMA4D, KRAS, FGF5, FGF9, TBK1, BMP8A, AGER, PARK7, ERP29, SPRY2,
HDAC6, NOS1, ACVR1, BMP7, NTF4, CD74, SH2D3A, ENPP2, FXR1, TBX1, FNIP2, HLA-DRB1, VEGFA, P2RY1, DUSP19, PTPN11, MYDGF, ANGPT4, APP, ADTRP, NTF3, CSNK1D, GDF2, JAK2, AZU1,
CIB1, CALM3, LYN, LEFTY2, GATA1, TMEM119, RBPMS, MAP3K12, ITGA5, DDX3X, CCND1, DVL3, SH2D3C, ADIPOQ, PDGFA, ACVR2A, TGFBR1, FGF23, GDF7, VEGFB, ATP2B4, GDF5, AXIN2, TTK, TGFB3,
CALCR, ARRB1, STK4, EFNA1, ORC3, FAS, CCND2, AKAP9, JTB, HSP90AA1, GDF3, IL3, PIN1, INHBB, MARCO, ITLN1, TGFB1, PLK1, TREM2, SRC, ENG, HRAS, CCL21, MOB3B, RELN,
HGF, SNX9, PLCG2
